Organism: Homo sapiens
Source: Probes & Drugs

Targets (4):
- CCKAR (cholecystokinin A receptor): biochemical pActivity 6.06
- CCKBR (cholecystokinin B receptor): biochemical pActivity 8.89; cellular pActivity 7.91
- OPRD1 (opioid receptor delta 1): biochemical pActivity 5.7; cellular pActivity 7.07
- OPRM1 (opioid receptor mu 1): biochemical pActivity 6.21; cellular pActivity 6.62

Compound: Tyr-Gly-Gly-Trp-NMeNle-Asp-Phe-NH2
